CFAP119 (Homo sapiens): relations recorded in curated interaction databases

CFAP119 interacts with SCGB1D2 (IntAct/BioGRID) [PMID 28514442]; SHMT2 (BioGRID) [PMID 22658674]; TUBA1A (BioGRID) [PMID 33961781].